Organism: Gallus gallus
Source: Gene Ontology annotations
Aspect: cellular component
Evidence codes: IBA biological aspect of ancestor; IEA electronic annotation

Genes annotated directly (2):
- RNF139 (ring finger protein 139): part of, IBA; IEA
- SELENOS (selenoprotein S): part of, IBA

Genes annotated directly: part of, IEA (4):
AMFR HM13 LOC107050103 SEL1L

GO term: Derlin-1 retrotranslocation complex
A protein complex that functions in the retrotranslocation step of ERAD (ER-associated protein degradation), and includes at its core Derlin-1 oligomers forming a retrotranslocation channel.
Identifier: GO:0036513
Synonyms: Derlin-1 complex; Derlin-1 protein dislocation complex; Derlin-1 retro-translocation complex; Derlin-1 retrotranslocon; ERAD protein dislocation complex
Parent terms: is a membrane protein complex; is a endoplasmic reticulum protein-containing complex; part of endoplasmic reticulum membrane
